regulation of SA node cell action potential (GO:0098907)
Homo sapiens, miEAA, GO Annotations indirect mature

microRNAs (75):
hsa-miR-6089 hsa-miR-4524a-3p hsa-miR-1225-3p hsa-miR-133b hsa-miR-329-5p hsa-miR-6835-3p hsa-miR-144-3p hsa-miR-5011-5p hsa-miR-101-3p hsa-miR-33a-3p hsa-miR-122-5p hsa-miR-6721-5p hsa-miR-3943 hsa-miR-6795-3p hsa-miR-4735-5p hsa-miR-4313 hsa-miR-646 hsa-miR-3179 hsa-miR-3668 hsa-miR-4731-3p hsa-miR-4775 hsa-miR-5585-3p hsa-miR-4763-3p hsa-miR-2681-5p hsa-miR-133a-3p
hsa-miR-877-3p hsa-miR-4655-5p hsa-let-7c-5p hsa-miR-1-3p hsa-miR-1267 hsa-miR-590-3p hsa-miR-6811-5p hsa-miR-1207-5p hsa-miR-6864-5p hsa-miR-1277-5p hsa-miR-25-3p hsa-miR-192-5p hsa-miR-568 hsa-miR-647 hsa-miR-3149 hsa-miR-190a-3p hsa-miR-5591-3p hsa-miR-6505-5p hsa-miR-3935 hsa-miR-3191-3p hsa-miR-6803-3p hsa-miR-376a-2-5p hsa-miR-124-3p hsa-miR-1909-3p hsa-miR-4662a-5p
hsa-miR-335-5p hsa-miR-6758-3p hsa-miR-95-5p hsa-miR-8068 hsa-miR-181d-3p hsa-miR-4422 hsa-miR-5589-3p hsa-miR-6516-3p hsa-miR-7515 hsa-miR-557 hsa-miR-6807-5p hsa-miR-6511b-5p hsa-miR-6827-5p hsa-miR-1206 hsa-miR-4464 hsa-miR-653-5p hsa-miR-1226-3p hsa-miR-449b-3p hsa-miR-507 hsa-miR-4329 hsa-miR-17-5p hsa-miR-6722-3p hsa-miR-4748 hsa-miR-4801 hsa-miR-486-3p
